Eif2ak3
Mus musculus, miEAA, miRTarBase mature

microRNAs (2):
mmu-let-7b-5p, mmu-miR-217-5p
